Organism: Rattus norvegicus
Source: Rat Genome Database, Mammalian Phenotype annotations

Genes whose perturbation gives this phenotype (1):
- Lepr (leptin receptor): PMID:10901178

Phenotype: dilated renal tubule
stretched or widened aperture of the luminal space of one or more of the loops of Henle, proximal convoluted tubules or distal convoluted tubules
Identifier: MP:0002705
Synonyms: dilated renal tubules; renal tubule dilation; renal tubule ectasia
Parent terms: is a abnormal renal tubule morphology
